Organism: Homo sapiens
Source: MSigDB 2026.2.Hs, GO biological process

Members (18):
ROCK1 TNF PLCB1 VEGFA VCL CLDN5 IL1B F11R IKBKB ZDHHC21 ROCK2 TNFRSF1A CDH5 ADD1 S1PR3 PROC S1PR2 RHOB

Gene set: GOBP_REGULATION_OF_ENDOTHELIAL_CELL_DEVELOPMENT
regulation of endothelial cell development
Exact source: GO:1901550
